# death receptor binding

Organism: Macaca mulatta
Source: Gene Ontology annotations
Aspect: molecular function
Evidence codes: IBA biological aspect of ancestor; IEA electronic annotation

Binding to a member of the death receptor (DR) family. The DR family falls within the tumor necrosis factor receptor superfamily and is characterized by a cytoplasmic region of ~80 residues termed the death domain (DD).

Genes annotated directly (2):
- FADD (Fas associated via death domain): enables, IBA
- NOL3 (nucleolar protein 3): enables, IBA; IEA

Genes annotated directly: enables, IEA (4):
- DAB2IP (DAB2 interacting protein)
- FEM1B (fem-1 homolog B)
- RIPK1 (receptor interacting serine/threonine kinase 1)
- TMBIM1 (transmembrane BAX inhibitor motif containing 1)

Identifier: GO:0005123
Parent terms: is a tumor necrosis factor receptor superfamily binding
